hand cartilage condensation
Mus musculus, Alliance of Genome Resources curated wild-type expression

Identifier: EMAPA:32631
Parent terms: is a forelimb cartilage condensation; part of hand mesenchyme
Child terms with annotated genes: carpus cartilage condensation (8); forelimb digit cartilage condensation (38)
Aspect: anatomical structure

Genes expressed here (1):
- Igf1r (insulin-like growth factor I receptor): (TS22, RNA in situ) PMID:9685224

Further genes annotated to more specific terms (40):
Axin2, Bcl2, Bmp4, Bmpr1b, Cdon, Col10a1, Col2a1, Cyp26b1, Cytl1, Dach1, Dvl2, Enpp2, Fgfr1, Fgfr2, Gas2, Gdf5, Gli1, Gli2, Hoxa13, Hoxd11, Hoxd12, Hoxd13, Hoxd9, Igf2, Ihh,
Irx1, Mir140, Myb, Nog, Ofcc1, Pcna, Prickle1, Rspo3, Runx2, Six1, Sostdc1, Sox9, Trps1, Wnt5a, Wnt5b
